Organism: Homo sapiens
Source: Harmonizome dataset GO Biological Process Annotations 2025
Set type: biological process
Association: gene-biological process associations from curated gene annotations
Measurement: association by literature curation

Genes (56):
ABCC1, ABCC10, ABHD12, ABHD6, ALOX12, ALOX12B, ALOX15, ALOX15B, ALOX5, ALOXE3, AWAT1, CASP1, CPA1, CYP1B1, CYP2C8, CYP2C9, CYP2D7, CYP2J2, CYP2S1, CYP4A11, CYP4A22, CYP4F11, CYP4F12, CYP4F2, CYP4F22,
CYP4F3, CYP4F8, CYP4Z1, DAGLA, DAGLB, DPEP2, EPHX1, FA2H, FAAH2, GGT1, GPX1, GPX4, HPGD, LOC107987479, LTC4S, MAPKAPK2, MGLL, MGST3, MUSK, NAIP, NLRC4, PLA2G10, PLA2G4A, PLA2G4B, PLA2G4C,
PNPLA8, PTGIS, PTGR1, PTGS2, PYCARD, TBXAS1

Set: icosanoid metabolic process
The chemical reactions and pathways involving icosanoids, any of a group of C20 polyunsaturated fatty acids. (Gene Ontology, GO_0006690)
Link: http://amigo.geneontology.org/amigo/term/GO:0006690
